microRNA set: mitotic spindle disassembly (GO:0051228)
Species: Mus musculus
Database: miEAA, GO Annotations indirect mature

microRNAs (4):
mmu-miR-17-5p, mmu-miR-1958, mmu-miR-26a-5p, mmu-miR-30e-5p
